Compound: cambinol
Species: Homo sapiens
Database: DSigDB
Evidence: ChEMBL activity

Targets (3):
- CBX1 (chromobox 1): Potency 44668.4 nM
- HSD17B10 (hydroxysteroid 17-beta dehydrogenase 10): Potency 5011.9 nM
- TSHR (thyroid stimulating hormone receptor): Potency 2511.9 nM
